3-beta-hydroxysteroid 3-dehydrogenase (NADP+) activity
Bos taurus, Gene Ontology annotations

Catalysis of the reaction: a 3-betahydroxyl sterol + NADP+ = a 3-oxosterol sterol + NADPH + H+.

Identifier: GO:0000253
Synonyms: 3-keto sterol reductase activity; 3-keto-steroid reductase activity
Parent terms: is a steroid dehydrogenase activity, acting on the CH-OH group of donors, NAD or NADP as acceptor
Child terms with annotated genes: 5-alpha-androstane-3-beta,17-beta-diol dehydrogenase (NADP+) activity (4)
Aspect: molecular function
Evidence codes: IEA electronic annotation; ISS sequence or structural similarity

Genes annotated directly (3):
- DHRS11 (dehydrogenase/reductase 11): enables, IEA; ISS
- HSD17B7 (hydroxysteroid 17-beta dehydrogenase 7): enables, IEA
- AKR1C4 (aldo-keto reductase family 1, member C4 (chlordecone reductase; 3-alpha hydroxysteroid dehydrogenase, type I; dihydrodiol dehydrogenase 4)): enables, IEA

Further genes annotated to more specific terms (2):
HSD17B6, AKR1C3
